# metallopeptidase activity (GO:0008237)

Organism: Caenorhabditis elegans
Source: WormEnrichr library Coexpression Predicted GO Molecular Function 2018
Set type: genes predicted for the term from their co-expression with genes already linked to it

Genes (200):
tpi-1, aat-4, tnt-2, haf-9, dnbp-1, sdha-1, M04B2.4, acox-1.1, mct-3, C05C8.7, cri-3, pan-1, gba-1, mca-3, hpo-29, nhl-1, kdin-1, uso-1, trak-1, algn-7, nsun-2, alh-6, abce-1, rpl-13, gly-5,
pcp-4, tdo-2, kcc-1, hsp-1, rplp-0, elo-3, ugt-21, cars-1, ace-2, C14H10.3, iars-1, pept-1, men-1, eif-3.E, ugt-65, elo-2, myrf-1, set-27, ptc-3, clp-7, ads-1, C18B2.5, fars-3, adk-1, K02G10.5,
anmt-2, lipl-6, sqd-1, dpy-18, iars-2, pph-5, tars-1, gfm-1, nduf-9, tufm-2, eif-3.C, erfa-3, map-2, Y53G8AR.8, acox-1.4, pcp-3, gldc-1, fard-1, rack-1, F09E5.3, prdh-1, Y54E2A.4, sec-23, lev-11, ears-1,
eif-2alpha, gon-1, hsp-6, csq-1, vha-16, Y54E10A.11, gcst-1, gck-3, ugt-16, cpr-5, F56F10.1, acl-7, haf-6, hyl-2, alh-3, gsy-1, mppa-1, rps-5, T12E12.6, amt-4, ivd-1, gly-8, slc-36.2, uba-5, ipgm-1,
nhx-8, alh-11, ketn-1, nsun-1, ugt-17, pcp-2, eelo-2, bli-3, glt-1, nol-6, exc-15, nas-37, phy-2, spl-3, smd-1, spg-7, K12H4.7, pgp-12, K04C2.2, haf-4, unc-54, inx-16, coq-8, vha-11, tufm-1,
C45E5.1, rps-3, pifk-1A, R07E3.1, apy-1, srf-3, pars-1, laf-1, ctsa-2, eppl-1, acn-1, fce-1, erfa-1, T04A8.7, dnpp-1, oatr-1, eif-3.H, eat-6, pmt-2, cox-10, cept-1, best-14, cpna-1, daf-9, nhx-2,
cyn-1, eat-17, ola-1, tba-4, Y7A5A.1, gmps-1, Y32F6A.4, dhs-3, kat-1, dapk-1, spl-1, wars-1, vars-1, ctsa-3.1, fars-1, F32H5.1, pcp-1, AC3.5, abhd-3.2, nuo-5, gta-1, rfgp-2, vha-6, him-4, rpl-18,
dhcr-24, got-1.2, pgp-3, aco-2, haao-1, eif-3.B, T10F2.2, dpyd-1, T04B8.5, gly-3, ech-5, Y16B4A.2, acox-1.2, tsn-1, hmt-1, bcat-1, asp-2, eif-3.D, K02F3.2, rhr-1, etfa-1, cra-1, gsnl-1, T16G12.1, atad-3
